Gene set: familial periodic paralysis
Species: Homo sapiens
Database: Harmonizome dataset DISEASES Text-mining Gene-Disease Association Evidence Scores
Set type: disease
Association: gene-disease associations from automated text-mining of biomedical literature
Measurement: association by text-mining

Genes (59):
SCN4A CACNA1S KCNJ2 KCNE3 SCN8A CLCN1 KCNJ12 SCN3A PTPRB KCNJ14 NFASC KCNN2 KCNN1 KCNE4 INS RYR1 KCNE5 PTPRZ1 DNAH8 SCN1B QDPR KCNQ5 CNBP KCNE1 CST7
TRDN LRP4 KCNQ3 KCNN3 SPTA1 KCNE2 GBE1 KCNJ8 BTNL2 TBK1 KCNN4 CSN3 KCNJ11 CASQ2 CASQ1 TK1 KRT1 KCNJ1 TNC KCNMA1 LIPE MN1 THRB SLC12A3 FECH
GJB1 PIK3C2A AVPR2 MB DMPK REN FABP3 DMD POMC
